Organism: Drosophila melanogaster
Source: FlyBase gene groups

Members (1):
- mtt (mangetout)

Gene group: Mxr metabotropic glutamate-like receptors (MXR)
Identifier: FBgg0002018
Parent terms: subgroup of Class c gpcrs (GPCR-C)
